Organism: Homo sapiens
Source: CellMarker 2.0
Tissue: Prefrontal cortex
Condition: normal

Marker genes (1):
- MAP2 (microtubule associated protein 2): experiment (PMID 34599305)

Cell type: Pan-neuronal cell, Prefrontal cortex
Papers: Regulation of prefrontal patterning and connectivity by retinoic acid. Nature 2021 (PMID 34599305)
